# ABC-type peptide transporter activity

Organism: Xenopus laevis
Source: Gene Ontology annotations
Aspect: molecular function
Evidence codes: IEA electronic annotation

Catalysis of the reaction: ATP + H2O + peptide(in) = ADP + phosphate + peptide(out). Peptides exported include alpha-hemolysin, cyclolysin, colicin V and siderophores from Gram-negative bacteria, and bacteriocin, subtilin, competence factor and pediocin from Gram-positive bacteria.

Genes annotated directly (2):
- abcb9.L (ATP binding cassette subfamily B member 9 L homeolog): enables, IEA
- tap2.L (transporter 2, ATP-binding cassette, sub-family B (MDR/TAP) L homeolog): enables, IEA

Identifier: GO:0015440
Synonyms: peptide ABC transporter
Parent terms: is a ABC-type transporter activity; is a peptide transmembrane transporter activity
